PMC5336271 F4
Homo sapiens, Enrichr library PFOCR Pathways 2023

Study: PMC5336271
Set type: genes read from a pathway figure of a published paper
Resource: https://pfocr.wikipathways.org/

Genes (42):
ANGPT1, BMP2, BRD4, CNTF, DAB2, EIF3E, EOMES, ERBB2, FBN1, FLT3, HOXA13, IGFBP4, IL22, IL22B, IRF7, MAP3K14, MAP3K8, MAPK1, MYC, MYOCD, NRG1, ORMDL3, OSM, PRRX1, PTEN,
SERPINE1, SMO, SNAI1, SNAI2, SOCS1, SPHK1, STAT3, STK11, TGFB1, TGFB3, TGM2, TLE1, TNF, TP53, TSPYL5, VEGFA, WNT3A
